Organism: Homo sapiens
Source: Enrichr library BioPlex 2017
Set type: proteins that physically interact with the named protein or belong to its complex
Resource: http://bioplex.hms.harvard.edu/

Genes (12):
AP2M1, CCDC183, COMMD1, CSNK2A2, ERCC3, GRB2, JPH4, NAGK, PDZK1, RSPH9, SEC13, TULP3

Gene list: BCR
